GO term: skeletal muscle cell differentiation
Species: Xenopus tropicalis
Database: Gene Ontology annotations
Description: The process in which a relatively unspecialized cell acquires specialized features of a skeletal muscle cell, a somatic cell located in skeletal muscle.
Identifier: GO:0035914
Parent terms: is a cell differentiation; part of skeletal muscle tissue development
Child terms with annotated genes: skeletal muscle satellite cell differentiation (1); skeletal muscle fiber differentiation (1)
Aspect: biological process
Evidence codes: IBA biological aspect of ancestor

Genes annotated directly: involved in, IBA (4):
- myf5 (myogenic factor 5)
- myf6 (myogenic factor 6)
- myod1 (myogenic differentiation 1)
- myog (myogenin)

Further genes annotated to more specific terms (2):
- klhl40 (kelch like family member 40)
- megf10 (multiple EGF like domains 10)
